Organism: Homo sapiens
Source: miEAA, NPInter mature

microRNAs (32):
- hsa-miR-302c-3p
- hsa-miR-1827
- hsa-miR-181b-5p
- hsa-miR-3163
- hsa-miR-302d-3p
- hsa-miR-1179
- hsa-miR-150-3p
- hsa-miR-194-5p
- hsa-miR-186-3p
- hsa-miR-302a-3p
- hsa-miR-936
- hsa-miR-302b-3p
- hsa-miR-499a-3p
- hsa-miR-208a-3p
- hsa-miR-208b-3p
- hsa-miR-4262
- hsa-miR-532-3p
- hsa-miR-1265
- hsa-miR-641
- hsa-miR-543
- hsa-miR-3138
- hsa-miR-191-3p
- hsa-miR-2116-3p
- hsa-miR-548b-3p
- hsa-miR-488-3p
- hsa-miR-3133
- hsa-miR-455-3p
- hsa-miR-181d-5p
- hsa-miR-181a-3p
- hsa-miR-552-3p
- hsa-miR-181c-3p
- hsa-miR-24-2-5p

microRNA set: NELL2
